mmu-miR-467c-5p
Mus musculus, RegNetwork

Targets (176):
2410004B18Rik, 4921517D22Rik, Abhd16a, Abhd3, Actl6a, AI314976, Ankrd22, Apcdd1, Arhgap24, Arid4a, Atoh1, Atp6ap2, Bcl11b, Begain, Blcap, Bloc1s5, Boc, Brap, Cacna2d1, Camk2n1, Caprin2, Cd200r1, Cd69, Cd81, Cdc37l1,
Celf2, Cep57, Cgrrf1, Cisd1, Cldn11, Cnga2, Cnot12, Col22a1, Coq9, Cul1, Cux1, Cyp20a1, Dazap2, Dlg2, Dnajc2, E2f7, Ednrb, Eepd1, Elf4, Elmo1, Epc1, Erbin, Esam, Fam3c, Fam78a,
Fbxl5, Filip1l, Foxj3, Fxr1, Gabarap, Gpc4, Gpc5, Gria4, Grxcr2, Harbi1, Hcst, Hey2, Hif1an, Hivep2, Hlx, Hmbox1, Hspb6, Htra1, Hycc1, Id2, Ifit3, Iigp1, Ikzf2, Insc, Irf2bp2,
Itga1, Itgb4, Itgb5, Jakmip1, Kbtbd2, Kcnh5, Kcnn2, Kdm2a, Kdm4d, Khdc4, Lamp2, Ldaf1, Lmx1a, Lrp2, Lrrc4c, Lrriq3, Lyg1, Mab21l1, Map1b, Mbd1, Med12l, Mettl3, Mfap3l, Mllt3, Mmab,
Morf4l1, Mtmr4, Myb, Myrf, Naa50, Nbea, Ncoa3, Ndst4, Nedd4l, Nfib, Nin, Nptn, Nup35, Padi2, Pdcd5, Pde1b, Pde5a, Pex11b, Pgr, Pknox1, Pla2g10, Polq, Ptprk, Qki, R3hdm1,
Rab12, Rab21, Rab5c, Ralgps2, Rasa2, Rbbp6, Rlf, Rnf146, Rtn1, Sash1, Scpep1, Senp1, Sgip1, Sinhcaf, Skida1, Slc22a15, Slc33a1, Slc35f3, Slc41a1, Slitrk5, Smad6, Smap1, Snrk, Sox3, Sp8,
Sparcl1, Spdl1, Srek1ip1, Stam2, Stk3, Stxbp5, Svep1, Tanc2, Tcerg1, Terf2, Tex2, Tmcc1, Tmem35a, Ubap2, Ube2g1, Ube3a, Uchl5, Unc5a, Upp2, Usp3, Vezt, Xlr, Ywhaq, Zbtb18, Zfp148,
Zfp580
